PD083248
Homo sapiens, Probes & Drugs

Targets (4):
- MET (MET proto-oncogene, receptor tyrosine kinase): biochemical pActivity 6.43
- KDR (kinase insert domain receptor): biochemical pActivity 9.7
- LCK (LCK proto-oncogene, Src family tyrosine kinase): biochemical pActivity 7.2
- TEK (TEK receptor tyrosine kinase): biochemical pActivity 6.0
